positive regulation of supramolecular fiber organization
Rattus norvegicus, Gene Ontology annotations

Any process that activates or increases the frequency, rate or extent of supramolecular fiber organization.

Identifier: GO:1902905
Parent terms: is a positive regulation of cellular component organization; is a regulation of supramolecular fiber organization
Regulates: positively regulates supramolecular fiber organization
Child terms with annotated genes: positive regulation of actin filament depolymerization (14); positive regulation of actin filament polymerization (52); positive regulation of microtubule polymerization (34); positive regulation of microtubule depolymerization (6); positive regulation of actin filament bundle assembly (70); positive regulation of actin nucleation (13); positive regulation of sarcomere organization (6); positive regulation of amyloid fibril formation (3)
Aspect: biological process
Evidence codes: IEA electronic annotation

Genes annotated directly (1):
- Evl (Enah/Vasp-like): involved in, IEA

Further genes annotated to more specific terms (179):
Ccn2, Fer, Carmil2, Ocln, Magel2, Fhod1, Nav3, Vasp, Rock2, Sorbs3, Git1, Cav3, Id1, Ep300, Sema5a, Cttn, LOC102551431, Vil1, Ska1, Mrtfa, Dstn, Pfn1, Hspa1b, Cdc42ep1, F2rl1,
Pdlim4, App, Mtor, Nox4, Rapgef3, Wasf1, Nckap1, Ptk2b, Arpc2, Tac1, Lpar1, Pfn2, Carmil1, Stmn2, Actr3, Cd47, Brk1, Nrp1, Katnb1, Cfl2, Aurkb, Arhgef10, Mecp2, Scin, Whamm,
Actn2, Cyfip1, Smad3, Fchsd1, Rps3l1, Myo1c, Snx9, Mlst8, Wnt4, Fmn1, Sh3pxd2b, ENSRNOG00000068258, Nckap1l, Ppm1f, Spast, Nck2, Cav1, Apc, Tgfbr1, Pdxp, Mapt, Wasf3, Baiap2l1, Cdc42, Clip1,
Bin1, Htr1a, Drg1, Numa1, Edn1, Tgfb3, Rhoc, Braf, Gda, Icam1, Ckap5, Mk1, Ppm1e, Synpo2l, S100a10, Rhoa, Psen1, Cdkn1b, Serpinf2, Pfn3, Pycard, Arhgef10l, Rictor, Fhod3, C3h15orf62,
Bmp10, Limk1, Abi2, Kirrel1, Ccl11, Washc2c, Gsn, Synpo2, Togaram1, Abl1, Tesk1, Baiap2, Alox15, Dlg1, Cracd, Mylk3, Fes, Cdc42ep2, Plek, Tsc1, Ccl24, Cfl1, Ccl21, Mapre1, Mtss1,
Akap9, Fermt2, Myoc, Bag4, Nf2, Cdc42ep4, Slain2, Grb2, Prkcq, Map1b, Synpo, Kiss1r, Ccdc88a, Lima1, Map3k1, Slain1, Csf3, Nck1, Trpv4, Usp8, Gpr65, Pxn, Tacr1, Nphs1, Tpm1,
Rac1, Cdk5rap2, Sdc4, Mapk8, Apoa1, Epha1, Arl2, Dctn1, Flna, Ankrd53, Arf6, Prkd1, Lmod2, Trim27, Rgcc, Rps3, Limch1, Lmod1, Pde4dip, Wdr1, Prkce, Psrc1, Itgb1bp1, Pak1, Prox1,
Fchsd2, Cx3cl1, Swap70, Hspa1a
